Organism: Caenorhabditis elegans
Source: WormEnrichr library Coexpression Predicted GO Biological Process 2018
Set type: genes predicted for the term from their co-expression with genes already linked to it

Genes (200):
mrpl-16, Y48C3A.20, mtcu-2, let-363, rpc-25, K02F3.12, gop-1, abce-1, Y53C12B.1, gldi-1, lias-1, riok-2, C25G4.2, rpl-14, prde-1, rde-1, rps-27A, him-1, rps-19, nrde-2, rps-10, rps-7, mtrf-1L, daf-31, cars-1,
nsun-2, rpom-1, fzo-1, C16A3.6, smg-8, egl-45, znfx-1, rpl-11.1, smc-4, atl-1, tufm-2, ZK1127.4, mars-1, fln-1, bop-1, exos-7, fars-3, Y45F10D.7, cps-6, mrps-6, gcn-1, prdx-6, mrpl-47, rrsr-1, catp-6,
apc-1, rha-2, E02H1.1, cox-10, parg-1, F55F8.3, parn-1, mrps-7, rrp-1, mrps-11, hpo-29, rad-50, ego-1, K10C3.5, toe-1, gcn-2, T22H9.1, thoc-2, rrf-3, rps-14, nsun-1, dcr-1, nol-53, W09C5.1, polq-1,
trr-1, nol-14, R05D3.12, dkc-1, gtf-2H4, ZK1127.5, mrpl-13, mppb-1, mut-7, bmk-1, Y52B11A.10, rpl-17, rps-23, nsun-5, rpl-15, dhod-1, coq-8, aatf-1, rps-15, gmps-1, abcf-3, qars-1, Y61A9LA.10, iars-2, rpl-5,
mrps-15, mac-1, oxy-4, scc-3, sart-3, rpl-11.2, atad-3, tag-151, elpc-1, rps-16, Y92H12BL.1, F52C6.3, eif-3.B, K05C4.5, mlst-8, rps-3, dhc-1, mtm-1, aak-1, npp-6, mrpl-24, lpd-7, nobh-1, rpl-6, puf-12,
aars-1, eat-3, rpl-24, lin-46, rpl-36, tufm-1, drh-3, F52C12.6, gfm-1, cox-15, lpd-6, fbf-2, Y105E8A.20, smgl-1, wrn-1, pro-2, osm-3, Y53G8AR.8, Y67H2A.7, hecd-1, adss-1, rpl-31, Y41C4A.9, lars-2, ocrl-1,
pars-1, mes-3, nud-1, phka-1, rpl-35, met-2, nol-6, rsl-24D1, Y54E10A.11, rps-5, jmjd-1.2, hmgs-1, ddb-1, figl-1, msh-5, nst-1, H06I04.3, lars-1, T23D8.3, rpl-26, emb-30, timm-23, nath-10, atgp-2, nog-1,
F46B6.6, dnc-1, vars-1, drr-2, htp-3, msh-6, ears-1, eelo-2, F46F11.1, mrps-9, iars-1, rpl-8, dis-3, alkb-8, smg-3, mrpl-2, rbd-1, rpl-13A, ubr-1, mtr-4, smg-1, byn-1, pro-1, rod-1, mrps-18B

Gene list: endonucleolytic cleavage of tricistronic rRNA transcript (SSU-rRNA, 5.8S rRNA, LSU-rRNA) (GO:0000479)
